24119003
Arabidopsis thaliana, miEAA, miRBase Pubmed precursor

microRNAs (40):
- ath-MIR160a
- ath-MIR160c
- ath-MIR166a
- ath-MIR166b
- ath-MIR393b
- ath-MIR396a
- ath-MIR398a
- ath-MIR408
- ath-MIR472
- ath-MIR5632
- ath-MIR8165
- ath-MIR8166
- ath-MIR8167a
- ath-MIR8167b
- ath-MIR8167c
- ath-MIR8167d
- ath-MIR8167e
- ath-MIR8167f
- ath-MIR8168
- ath-MIR8169
- ath-MIR8170
- ath-MIR8171
- ath-MIR8172
- ath-MIR8173
- ath-MIR8174
- ath-MIR8175
- ath-MIR8176
- ath-MIR8177
- ath-MIR8178
- ath-MIR8179
- ath-MIR8180
- ath-MIR8181
- ath-MIR8182
- ath-MIR8183
- ath-MIR8184
- ath-MIR829
- ath-MIR831
- ath-MIR840
- ath-MIR865
- ath-MIR870
